Organism: Homo sapiens
Source: Harmonizome dataset DISEASES Text-mining Gene-Disease Association Evidence Scores
Set type: disease
Association: gene-disease associations from automated text-mining of biomedical literature
Measurement: association by text-mining

Genes (12):
MIB1, CALD1, KIT, PDGFRB, PTPRC, PDGFRA, CD34, MDM2, CD68, ENO2, PCNA, FN1

Gene set: conventional fibrosarcoma
